Disease: neurodevelopmental disorder with spastic paraplegia and microcephaly
Species: Danio rerio
Database: Alliance of Genome Resources disease annotations
Description: An amino acid metabolic disorder characterized delayed psychomotor development with delayed walking, moderately to severely impaired intellectual development, and poor or absent speech that has material basis in homozygous or compound heterozygous mutation in the GPT2 gene on chromosome 16q11.2. Postnatal microcephaly and spastic paraplegia are also common.
Identifier: DOID:0070542
Synonyms: autosomal recessive mental retardation 49; glutamate pyruvate transaminase 2 deficiency; GPT2 deficiency; GPT2-RELATED CONDITION; GPT2-RELATED NEURODEVELOPMENTAL DISORDER; MRT49
Parent terms: is a autosomal recessive intellectual developmental disorder; is a amino acid metabolic disorder
Evidence codes: IEA electronic annotation

Associated genes (1):
- gpt2 (glutamic--pyruvic transaminase 2): implicated via orthology, IEA based on GPT2 (Hsa)
